cardiac atrium morphogenesis
Danio rerio, Gene Ontology annotations

The process in which the cardiac atrium is generated and organized. A cardiac atrium receives blood from a vein and pumps it to a cardiac ventricle.

Identifier: GO:0003209
Parent terms: is a cardiac chamber morphogenesis; part of cardiac atrium development
Child terms with annotated genes: cardiac atrium formation (1)
Aspect: biological process
Evidence codes: IMP mutant phenotype

Genes annotated directly (2):
- fhl1a (four and a half LIM domains 1a): acts upstream of or within, IMP PMID:23438903
- nr2f1a (nuclear receptor subfamily 2, group F, member 1a): acts upstream of or within, IMP PMID:29157563

Further genes annotated to more specific terms (1):
- mybpc3 (myosin binding protein C3)
